GO term: galactoside 2-alpha-L-fucosyltransferase activity
Species: Xenopus tropicalis
Database: Gene Ontology annotations
Description: Catalysis of the reaction: GDP-L-fucose + beta-D-galactosyl-R = GDP + alpha-L-fucosyl-(1,2)-beta-D-galactosyl-R.
Identifier: GO:0008107
Synonyms: alpha(1,2)-L-fucosyltransferase activity
Parent terms: is a alpha-(1,2)-fucosyltransferase activity
Aspect: molecular function
Evidence codes: IBA biological aspect of ancestor; IEA electronic annotation

Genes annotated directly: enables, IEA; IBA (4):
fut1, LOC100497569, LOC100487812, fut2
